GO term: telencephalon regionalization
Species: Gallus gallus
Database: Gene Ontology annotations
Description: The regionalization process that creates areas within the forebrain that will direct the behavior of cell migration in differentiation as the telencephalon develops.
Identifier: GO:0021978
Parent terms: is a regionalization; part of telencephalon development; part of forebrain regionalization
Aspect: biological process
Evidence codes: IEA electronic annotation; ISS sequence or structural similarity

Genes annotated directly (1):
- SIX3 (SIX homeobox 3): involved in, IEA; ISS
